Ras palmitoyltransferase activity
Macaca mulatta, Gene Ontology annotations

Catalysis of the reaction: palmitoyl-CoA + protein-cysteine = S-palmitoyl protein + CoA, specific for Ras proteins.

Identifier: GO:0043849
Synonyms: Ras protein acyltransferase activity
Parent terms: is a protein-cysteine S-palmitoyltransferase activity
Aspect: molecular function
Evidence codes: IEA electronic annotation

Genes annotated directly (1):
- ZDHHC9 (zinc finger DHHC-type palmitoyltransferase 9): enables, IEA
